anesthesia
Homo sapiens, Harmonizome dataset GeneRIF Biological Term Annotations

Set type: biological term
Association: gene-biological term associations from literature-supported statements describing functions of genes
Measurement: association by literature curation

Genes (9):
- CYP2C19 (cytochrome P450 family 2 subfamily C member 19)
- BCHE (butyrylcholinesterase)
- CYP2D6 (cytochrome P450 family 2 subfamily D member 6 (gene/pseudogene))
- MTRR (5-methyltetrahydrofolate-homocysteine methyltransferase reductase)
- SELP (selectin P)
- STAT5A (signal transducer and activator of transcription 5A)
- ADM (adrenomedullin)
- STAT5B (signal transducer and activator of transcription 5B)
- IL10 (interleukin 10)
